Organism: Mus musculus
Source: MSigDB 2026.2.Mm, Mammalian Phenotype Ontology

Members (23):
- Prss8 (serine protease 8 (prostasin))
- Sqstm1 (sequestosome 1)
- Egfr (epidermal growth factor receptor)
- Inhba (inhibin beta-A)
- Ercc2 (excision repair cross-complementing rodent repair deficiency, complementation group 2)
- Nfkb1 (nuclear factor of kappa light polypeptide gene enhancer in B cells 1, p105)
- Krt71 (keratin 71)
- Zdhhc13 (zinc finger, DHHC domain containing 13)
- Ncoa3 (nuclear receptor coactivator 3)
- Krt25 (keratin 25)
- Golm1 (golgi membrane protein 1)
- Fbln5 (fibulin 5)
- Kmt2a (lysine (K)-specific methyltransferase 2A)
- Mpzl3 (myelin protein zero-like 3)
- Padi3 (peptidyl arginine deiminase, type III)
- Dsg4 (desmoglein 4)
- Ctsl (cathepsin L)
- Krt27 (keratin 27)
- Lmna (lamin A)
- Epg5 (ectopic P-granules 5 autophagy tethering factor)
- Agpat2 (1-acylglycerol-3-phosphate O-acyltransferase 2)
- Krt76 (keratin 76)
- Krt75 (keratin 75)

Gene set: MP_ROUGH_COAT
coat does not have the usual smooth appearance
Exact source: MP:0010179
